Plasma membrane-derived chromatophore
Homo sapiens, Enrichr library Jensen COMPARTMENTS

Set type: proteins located in a subcellular compartment
Resource: http://compartments.jensenlab.org/

Genes (162):
ACKR5 ACSS2 ADAM2 ADH4 ALLC ARPP21 ASIP ATP5MF BFSP2 BMPR2 BNC2 CAB39 CACNB3 CARS1 CAVIN2 CBX8 CER1 CHRNB2 CLINT1 CLMP CLPS CLTB COL7A1 COLGALT1 CPA1
CPA2 CPOX CPQ CPSF4 CSF1 CSF1R CSN2 CTRC CYC1 CYP1A2 CYP24A1 CYP26A1 CYP2C19 CYP2C8 CYP2C9 CYP2D6 CYP3A4 CYP4V2 DALIR DAND5 DCD DCLK3 DDR2 DDX17 DLL1
DNPH1 EBF1 ECE2 ENDOU F2 FADS2 FBXW4 FGA FHL2 FKBP10 FKBP2 FOXD3 FYRD1 GART GCH1 GGPS1 GGT1 GGT2P GPR15 GPR152 GRIK5 HACD3 HAND2 HBEGF HPSE
HRH2 HSD17B12 HSPD1 HTN3 ISL1 ITM2B KRT10 KRT16 LBX1 LEO1 LHPP LIPE LLGL1 LMX1A LOX LOXL1 LOXL2 LPIN1 LRRC4C MAPK8IP3 MARCKSL1 MATK MC1R MC2R MC5R
MCHR2 MGAM MIER1 MIR663A MITF MPV17 MTRR NAAA NBL1 NCLN NME1-NME2 NPEPPS NPTXR NR1H3 NR3C2 PAICS PAX3 PAX7 PDCL PDCL2 PDIA6 PGAP3 PHLDA2 PLCB3 PLOD1
PLOD2 PLOD3 PMS1 POMC POTEF PPFIA1 PPFIA3 PPIB PRDM10 PRL PTP4A2 PUM3 RASEF RHOQ RLIM RNH1 SARS1 SARS2 SEC62 SEM1 SGTA SHBG SHD SIX3 SLC24A5
SNORD43 SOX10 SOX5 SPX ST20 TADA3 TMEM38B TYRP1 UGT2B7 VIPAS39 VPS33B WDFY2
